Gene set: G37399XV
Species: Homo sapiens
Database: Enrichr library GlyGen Glycosylated Proteins 2022
Set type: proteins carrying a glycan
Resource: https://www.glygen.org/

Genes (39):
PTK7 CERS2 VTN FBN1 PTPRK NRCAM ELAPOR1 LAMP2 COG5 PXDN ACE2 PLXNB2 ICAM2 COL12A1 OIT3 F2 FGB CPE PTPRF HJURP OS9 STT3B SSR1 DAG1 MET
HRG SERPINA5 ANPEP LAMP1 ADGRB3 CFH APOM SMPDL3A ADAM17 APOB FCGBP KLK3 C3 MSLN
